Organism: Homo sapiens
Source: Harmonizome dataset DISEASES Curated Gene-Disease Association Evidence Scores
Set type: disease
Association: gene-disease associations by integrating evidence from manual literature curation
Measurement: association by literature curation

Genes (8):
- HLA-DRB1 (major histocompatibility complex, class II, DR beta 1)
- IL13 (interleukin 13)
- TRAF3IP2 (TRAF3 interacting protein 2)
- IL23R (interleukin 23 receptor)
- IL12B (interleukin 12B)
- HLA-B (major histocompatibility complex, class I, B)
- HLA-C (major histocompatibility complex, class I, C)
- CARD14 (caspase recruitment domain family member 14)

Gene set: psoriatic arthritis
A syndrome that occurs in humans with psoriasis who also experience symptoms similar to arthritis. (Human Disease Ontology, DOID_9008)
